Organism: Homo sapiens
Source: Human Phenotype Ontology gene annotations
Further genes annotated only to more specific terms: 1112

Genes with this phenotype in their diseases (8):
- EXT1 (exostosin glycosyltransferase 1): Multiple osteochondromas (ORPHA:321, occasional)
- EXT2 (exostosin glycosyltransferase 2): Multiple osteochondromas (ORPHA:321, occasional)
- FAM50A (family with sequence similarity 50 member A): Armfield syndrome (OMIM:300261)
- GAN (gigaxonin): Giant axonal neuropathy (ORPHA:643, frequent)
- MMP14 (matrix metallopeptidase 14): Multicentric osteolysis-nodulosis-arthropathy spectrum (ORPHA:371428, very frequent)
- MMP2 (matrix metallopeptidase 2): Multicentric osteolysis-nodulosis-arthropathy spectrum (ORPHA:371428, very frequent)
- SLC26A2 (solute carrier family 26 member 2): Multiple epiphyseal dysplasia type 4 (ORPHA:93307, occasional)
- SPART (spartin): Autosomal recessive spastic paraplegia type 20 (ORPHA:101000, frequent)

Phenotype: Abnormal hand morphology
Any structural anomaly of the hand.
Identifier: HP:0005922
Synonyms: Abnormal shape of hand
Parent terms: is a Abnormality of the hand
Child terms with annotated genes: Split hand (65); Large hands (33); Ulnar claw (9); Hand clenching (36); Abnormal carpal morphology (91); Short tubular bones of the hand (4); Mitten deformity (9); Curved fingers (1); Duplication of hand bones (236); Fractured hand bones (1); Synostosis involving bones of the hand (57); Abnormal metacarpal morphology (236); Abnormal hand metaphysis morphology (2); Abnormal hand epiphysis morphology (60); Aplasia/hypoplasia involving bones of the hand (567); Valgus hand deformity (1); Autoamputation of digits (14); Deviation of the hand or of fingers of the hand (597); Osteolytic defects of the hand bones (20); Abnormal hand bone ossification (42)
